# Cholesteatoma

Organism: Homo sapiens
Source: Enrichr library Jensen DISEASES
Set type: genes associated with a disease
Resource: http://diseases.jensenlab.org/

Genes (12):
- TNFSF11 (TNF superfamily member 11)
- FGFR2 (fibroblast growth factor receptor 2)
- VEZF1 (vascular endothelial zinc finger 1)
- URB1 (URB1 ribosome biogenesis factor)
- PATE1 (prostate and testis expressed 1)
- KRT4 (keratin 4)
- DEFB4A (defensin beta 4A)
- FGF7 (fibroblast growth factor 7)
- LGALS8 (galectin 8)
- A1BG (alpha-1-B glycoprotein)
- SPRR1B (small proline rich protein 1B)
- KRT13 (keratin 13)
